SLC16A5 (Homo sapiens): relations recorded in curated interaction databases

SLC16A5 interacts with EFEMP2 (IntAct/BioGRID) [PMID 32296183]; ELAVL1 (BioGRID) [PMID 19322201]; HSPB8 (IntAct/BioGRID) [PMID 32296183]; MGAT5B (BioGRID) [PMID 32296183]; TOP3B (BioGRID) [PMID 35748872]; VCL (BIND) [PMID 15163412].